PCBP4
Homo sapiens, Harmonizome dataset Pathway Commons Protein-Protein Interactions

poly(rC) binding protein 4. This gene encodes a member of the KH-domain protein subfamily. Proteins of this subfamily, also referred to as alpha-CPs, bind to RNA with a specificity for C-rich pyrimidine regions. Alpha-CPs play important roles in post-transcriptional activities and have different cellular distributions. This gene is induced by the p53 tumor suppressor, and the encoded protein can suppress cell proliferation by inducing apoptosis and cell cycle arrest in G(2)-M. This gene's protein is found in the cytoplasm, yet it lacks the nuclear localization signals found in other subfamily members. Multiple alternatively spliced transcript variants have been described, but the full-length nature for only some has been determined. [provided by RefSeq, Jul 2008] (NCBI Entrez Gene Database, 57060)

Link: http://www.ncbi.nlm.nih.gov/gene/57060
Set type: interacting protein
Association: protein-protein associations from low-throughput or high-throughput protein-protein interaction data
Measurement: association by data aggregation

Genes (7):
- UBD (ubiquitin like modifier D)
- UBC (ubiquitin C)
- RBFOX1 (RNA binding fox-1 homolog 1)
- QKI (QKI, KH domain containing RNA binding)
- PCBP1 (poly(rC) binding protein 1)
- RNF138 (ring finger protein 138)
- LYST (lysosomal trafficking regulator)
